Organism: Mus musculus (genes given as human orthologs)
Source: Harmonizome dataset MPO Gene-Phenotype Associations
Set type: phenotype
Association: gene-phenotype associations from phenotyping studies of knockout mice
Measurement: association by various assays depending on phenotype

Genes (212):
IGF2R, BIRC6, JARID2, STAC3, NPRL3, MEST, PON3, NKX2-1, CXCR4, FOXJ1, TNNT3, RAD23B, DLG1, CPAP, LSR, SMARCAD1, FES, PDS5A, SENP1, IRS1, GLG1, FOS, NEDD4, LAMA5, PTCH1,
KDM2B, DGAT2, HSD17B2, E2F4, FGF9, NABP2, ERI1, FBXW8, EEF2, REC8, SAFB, RPSA, TRPM6, DLK1, SHH, STX1A, CDKN1C, RTL1, ANK1, TRIP11, PTGES3, SURF1, MNT, PPARD, IHH,
PTH1R, CREB1, PKNOX1, PDGFA, ERVFRD-1, KIT, GRHL3, SMPD3, ATMIN, IGF2BP1, MNX1, GHR, FRS2, COL2A1, AKT1, MYCN, SKI, TNIP1, MAPK6, RAF1, C3, CSF2, LPAR4, IGF2, ELOVL4,
HIC1, LGR4, TERC, CAPRIN1, CHAT, DNM3OS, SUCO, SOD2, ONECUT1, ANO6, UTF1, TP63, ITGB1, LAMC1, MAML1, SSR1, CITED1, KRAS, MEG3, YBX1, BAZ1B, CHD2, ESX1, CITED2, DPH1,
SIN3B, KIDINS220, DPPA4, RYR2, HLX, IFT25, FGFR2, CRTAP, PAX6, HELLS, HSPA5, SLC17A6, WNT2, BMP7, FGF10, DAAM1, XRCC4, NSD2, LIG4, FST, BRCA2, FLNC, ERCC1, PLAGL1, GJB2,
GABPA, JMJD6, MSGN1, EGFR, KAT2A, SRSF10, LMNB1, MYC, BMPER, GAB1, PHLDA2, ADAM17, NXN, STAG1, XRCC5, NIPBL, NOVA1, XPA, GJB5, CUL4B, POLR2A, MGAT2, SP2, ABCA12, NMNAT2,
PSEN1, SUCLA2, ALKBH1, CUL7, FGF8, AMER1, PTP4A2, MITF, FGFRL1, CADM1, RB1, MCM4, PDGFRA, DGKD, LARP7, VANGL2, PLK2, RYR1, TRIM71, LIN28A, TBP, PIK3CA, MAEA, PAK1IP1, MED31,
SC5D, COL27A1, PDS5B, CELF1, SSR3, FANCD2, GRB10, ZEB1, NFIB, KITLG, NOS3, CACNA1S, STAT3, HGF, MET, ELOVL1, CARM1, PATZ1, SCRIB, NOG, CSNK1D, THRB, MORF4L1, E2F3, SAV1,
DHRS3, LLGL2, DHCR7, MIA3, GRK2, RXRA, PICALM, HNRNPD, PDPN, CBFA2T2, ATF4, PSAT1

Gene list: abnormal fetal growth/weight/body size
limited or accelerated growth or development apparent during the fetal period (sensu Mus: from E14 through birth) (Mammalian Phenotype Ontology, MP_0004197)
Link: http://www.informatics.jax.org/searches/Phat.cgi?id=MP:0004197
